# SACS

Organism: Homo sapiens
Source: miEAA, miRTarBase mature

microRNAs (25):
- hsa-miR-5697
- hsa-miR-30b-5p
- hsa-miR-30a-5p
- hsa-miR-519d-3p
- hsa-miR-216b-3p
- hsa-miR-424-5p
- hsa-miR-26a-5p
- hsa-miR-98-5p
- hsa-miR-5684
- hsa-miR-218-5p
- hsa-miR-26b-5p
- hsa-miR-1297
- hsa-miR-30d-5p
- hsa-miR-17-5p
- hsa-miR-93-5p
- hsa-miR-20b-5p
- hsa-miR-30e-5p
- hsa-miR-6512-5p
- hsa-miR-1226-3p
- hsa-miR-3159
- hsa-miR-302a-5p
- hsa-miR-20a-5p
- hsa-miR-30c-5p
- hsa-miR-4465
- hsa-miR-106b-5p
